# Mlxipl (MLX interacting protein-like)

Organism: Mus musculus
Source: TransmiR v3, ChIP-seq

Level 1: binding at a predicted promoter (35):
- mmu-mir-101c
- mmu-mir-107
- mmu-mir-1191a
- mmu-mir-12182
- mmu-mir-12185
- mmu-mir-12188
- mmu-mir-12196
- mmu-mir-1894
- mmu-mir-1901
- mmu-mir-1942
- mmu-mir-203
- mmu-mir-203b
- mmu-mir-211
- mmu-mir-29b-2
- mmu-mir-29c
- mmu-mir-3057
- mmu-mir-3069
- mmu-mir-3073b
- mmu-mir-3535
- mmu-mir-3968
- mmu-mir-3971
- mmu-mir-5615-1
- mmu-mir-5627
- mmu-mir-6899
- mmu-mir-6910
- mmu-mir-6926
- mmu-mir-6937
- mmu-mir-6988
- mmu-mir-7054
- mmu-mir-7065
- mmu-mir-7240
- mmu-mir-7655
- mmu-mir-7664
- mmu-mir-7678
- mmu-mir-8099-1

Level 2: binding at a promoter supported by high-throughput data (43):
mmu-mir-3094, mmu-mir-1927, mmu-mir-3084-1, mmu-mir-6967-1, mmu-mir-5121, mmu-mir-5046, mmu-mir-7115, mmu-mir-3569, mmu-mir-7061, mmu-mir-19b-1, mmu-mir-7016, mmu-mir-5131, mmu-mir-6931, mmu-let-7d, mmu-mir-19a, mmu-mir-20a, mmu-mir-6911, mmu-mir-8114, mmu-mir-6930, mmu-mir-339, mmu-mir-6407, mmu-mir-7063, mmu-mir-8098, mmu-mir-8093, mmu-mir-6392,
mmu-mir-1981, mmu-mir-3067, mmu-mir-6978, mmu-mir-7069, mmu-let-7a-1, mmu-mir-18a, mmu-mir-92a-1, mmu-mir-22, mmu-mir-6990, mmu-let-7f-1, mmu-mir-707, mmu-mir-6541, mmu-mir-5619, mmu-mir-7042, mmu-mir-744, mmu-mir-5124a, mmu-mir-17, mmu-mir-345
